Organism: Mus musculus
Source: Gene Ontology annotations
Aspect: molecular function
Evidence codes: IBA biological aspect of ancestor; IDA direct assay; IEA electronic annotation; ISO sequence orthology; ISS sequence or structural similarity

Genes annotated directly (5):
- Aars2 (alanyl-tRNA synthetase 2, mitochondrial): enables, IBA
- Aarsd1 (alanyl-tRNA synthetase domain containing 1): enables, IDA PMID:18172502; IEA
- Aars1 (alanyl-tRNA synthetase 1): enables, IDA PMID:20010690; IBA; IEA; ISO
- Tars2 (threonyl-tRNA synthetase 2, mitochondrial (putative)): enables, ISS; IEA; ISO
- Lars1 (leucyl-tRNA synthetase 1): enables, IEA; ISS; ISO

Genes annotated directly: enables, IEA (8):
Dtd1 Dtd2 Iars1 Iars2 Lars2 Prorsd1 Vars1 Vars2

GO term: aminoacyl-tRNA deacylase activity
The hydrolysis of an incorrectly aminoacylated tRNA.
Identifier: GO:0002161
Synonyms: aminoacyl-tRNA editing activity
Parent terms: is a carboxylic ester hydrolase activity; is a catalytic activity, acting on a tRNA; is a deacylase activity
Child terms with annotated genes: Ser-tRNA(Ala) deacylase activity (2); D-aminoacyl-tRNA deacylase activity (2); Gly-tRNA(Ala) deacylase activity (2); Ala-tRNA(Thr) deacylase activity (1)
